Organism: Rattus norvegicus
Source: Rat Genome Database, Mammalian Phenotype annotations

Genes whose perturbation gives this phenotype (1):
- Lamp2 (lysosome associated membrane protein 2): PMID:28124283

Phenotype: intrahepatic cholestasis
impairment of bile flow due to injury to the hepatocytes, bile canaliculi, or the intrahepatic bile ducts
Identifier: MP:0005415
Synonyms: intrahepatic bile duct obstruction; intrahepatic bile stasis; intrahepatic biliary stasis
Parent terms: is a abnormal liver physiology; is a cholestasis
